catalytic complex
Dictyostelium discoideum, Gene Ontology annotations

A protein complex which is capable of catalytic activity.

Identifier: GO:1902494
Synonyms: enzyme complex
Parent terms: is a protein-containing complex
Child terms with annotated genes: phosphopyruvate hydratase complex (2); histone deacetylase complex (17); telomerase holoenzyme complex (3); fatty acid synthase complex (1); proteasome core complex (16); exodeoxyribonuclease VII complex (1); phenylalanine-tRNA ligase complex (2); beta-galactosidase complex (1); aminoacyl-tRNA synthetase multienzyme complex (4); dynein complex (6); glutamyl-tRNA(Gln) amidotransferase complex (3); Elg1 RFC-like complex (4); box H/ACA snoRNP complex (4); SUMO activating enzyme complex (2); ribonuclease H2 complex (4); DNA helicase complex (1); elongator holoenzyme complex (6); tricarboxylic acid cycle heteromeric enzyme complex (6); proton-transporting ATP synthase complex (7); cytochrome complex (10); gamma-secretase complex (5); catalytic step 1 spliceosome (6); catalytic step 2 spliceosome (47); phosphopantothenoylcysteine decarboxylase complex (2); tRNA-splicing ligase complex (4); glucosidase complex (1); phosphatase complex (15); glutaminase complex (1); ATPase complex (43); methylcrotonoyl-CoA carboxylase complex (1); endonuclease complex (22); exoribonuclease complex (17); GTPase complex (17); peptidase complex (69); oxidoreductase complex (69); transferase complex (366); DNA repair complex (7)
Aspect: cellular component
Further genes annotated only to more specific terms: 702
Evidence codes: IEA electronic annotation

Genes annotated directly: part of, IEA (4):
psmD7 DDB_G0291328 ndufab1 cox1/2
